Organism: Caenorhabditis elegans
Source: WormEnrichr library Anatomy AutoRIF Predicted zscore
Set type: genes predicted for the term from their co-expression with genes already linked to it

Genes (200):
F45D3.2, aldo-1, frpr-9, ptc-3, F32B5.7, acy-1, ceh-18, aat-5, rfip-1, unc-10, tmc-1, cal-4, sup-1, F54G2.1, H10E21.5, sng-1, glc-3, dop-2, klp-4, cah-6, ilys-4, ccb-1, glr-5, acy-3, T12A7.2,
rab-3, C50D2.2, T06F4.1, C06E7.2, flp-14, unc-7, zyx-1, T28D6.4, unc-104, sto-6, mec-2, ida-1, mec-1, F21D12.3, K02F2.5, nrsn-1, cha-1, cdk-14, T13H5.1, rrc-1, unc-13, F10E7.9, unc-36, ilcr-1, lge-1,
eff-1, pqn-35, F28E10.1, DH11.5, F07H5.4, flp-13, rgs-6, seb-3, flp-11, H01G02.3, exp-2, nhr-1, egl-21, pghm-1, sbt-1, dpf-1, F42C5.9, soc-2, apt-9, F09E10.7, tax-6, slo-2, K05F1.6, syd-1, clip-1,
marc-5, cutl-15, nlp-14, K09E4.4, lec-3, prmn-1, unc-58, gar-2, dmsr-1, T28D6.5, oac-46, F13D11.4, W05H12.1, ptr-11, kcnl-1, rbf-1, flp-9, sem-4, ZK265.7, pdf-2, shk-1, F15A4.5, tom-1, phg-1, cpna-5,
kin-1, unc-41, unc-103, mec-18, tpa-1, saeg-1, nrx-1, sad-1, abts-3, kin-29, flp-12, cka-2, mpz-1, kin-2, snt-1, C18D11.1, Y9C2UA.1, unc-49, F54E4.3, dmsr-8, nlp-1, T10H10.2, T27A10.2, qui-1, C23H3.9,
cest-19, nlp-13, unc-9, nep-26, pde-1, unc-18, nep-11, clh-2, unc-14, kvs-5, slo-1, nssp-70, lim-9, sipa-1, tpan-1, Y45F10B.13, mboa-1, C35C5.10, unc-80, snf-11, pitp-1, lron-3, gbb-2, inx-1, unc-43,
ptl-1, egl-19, pde-4, tyra-3, VM106R.1, flp-18, nlg-1, F11E6.8, npr-2, unc-25, pdf-1, exc-7, snt-4, jnk-1, aex-3, lev-10, cdka-1, C26D10.6, gbb-1, dlk-1, tbc-16, ncx-4, nep-21, mfsd-6, nssp-60,
dyc-1, nlp-99, twnk-1, ZC581.9, flp-1, frm-3, unc-17, nlp-18, flp-7, jph-1, flp-19, cab-1, pdfr-1, tag-180, H11E01.3, kcc-2, ncs-2, plc-1, dop-5, lgc-39, madd-4, frm-8, rhgf-1, rpy-1, sol-1

Set: tail ganglion
